Organism: Rattus norvegicus
Source: miEAA, GO Annotations indirect mature

microRNAs (41):
- rno-let-7d-5p
- rno-miR-1-3p
- rno-miR-10b-5p
- rno-miR-124-3p
- rno-miR-128-3p
- rno-miR-133a-3p
- rno-miR-134-5p
- rno-miR-139-5p
- rno-miR-141-3p
- rno-miR-145-5p
- rno-miR-146a-5p
- rno-miR-150-5p
- rno-miR-16-5p
- rno-miR-17-5p
- rno-miR-181a-5p
- rno-miR-181d-3p
- rno-miR-190a-5p
- rno-miR-200a-3p
- rno-miR-206-3p
- rno-miR-21-5p
- rno-miR-214-3p
- rno-miR-223-3p
- rno-miR-26a-5p
- rno-miR-27b-3p
- rno-miR-290
- rno-miR-292-5p
- rno-miR-30a-5p
- rno-miR-30c-5p
- rno-miR-30e-5p
- rno-miR-320-3p
- rno-miR-342-3p
- rno-miR-34a-3p
- rno-miR-34a-5p
- rno-miR-376b-5p
- rno-miR-378a-3p
- rno-miR-423-3p
- rno-miR-434-3p
- rno-miR-494-3p
- rno-miR-503-5p
- rno-miR-92a-3p
- rno-miR-99a-5p

microRNA set: neuronal cell body (GO:0043025)
